Organism: Rattus norvegicus
Source: Gene Ontology annotations
Aspect: molecular function
Evidence codes: IEA electronic annotation; ISO sequence orthology

Genes annotated directly (2):
- Rsf1 (remodeling and spacing factor 1): enables, IEA; ISO
- Smarca5 (SNF2 related chromatin remodeling ATPase 5): enables, IEA; ISO

Further genes annotated to more specific terms (2):
- Smarca4 (SWI/SNF related BAF chromatin remodeling complex subunit ATPase 4)
- Smarcad1 (SNF2 related chromatin remodeling ATPase with DExD box 1)

GO term: histone octamer slider activity
A chromatin remodeler activity that slides core histone octamers along chromosomal DNA.
Identifier: GO:0140751
Synonyms: histone octamer sliding activity
Parent terms: is a ATP-dependent chromatin remodeler activity
Child terms with annotated genes: nucleosome array spacer activity (3)
